# MPT_ABNORMAL_INCIDENCE_OF_INDUCED_TUMORS

Organism: Mus musculus
Source: MSigDB 2026.2.Mm, tumour phenotype ontology

aberration from the normal frequency of tumor incidence induced by a carcinogen, mutagen or virus

Members (257):
a, Acot12, Adam28, Adamts18, Afp, Agtr2, Ahr, Ahrr, Akr1b8, Aldh2, Anp32b, Apc, Ar, Arl6ip5, Atg4c, B3gnt6, Bap1, Bcl2l14, Bin3, Blm, Brca1, Brca2, Bub1, Bub1b, Bub3,
Cab39l, Cacfd1, Camk2g, Cat, Cav1, Ccdc65, Ccl2, Ccng1, Cd151, Cd226, Cd34, Cd96, Cda, Cdc25a, Cdiptos, Cdkn1a, Cdkn1b, Cdkn2a, Ceacam1, Cebpa, Cebpb, Cep57, Chd1l, Chek2, Chfr,
Chordc1, Clspn, Cop1, Cops6, Ct55, Cuedc2, Cul9, Cygb, Cyld, Cyp1a2, Cyp1b1, Cyp2c23, Cyp2e1, Dancr, Ddb2, Dek, Dlat, Dmtf1, Dnai7, Dnajc27, Dusp5, E2f1, Egr1, Eif2s2, Endov,
Epha2, Ephx1, Ercc2, Ercc6, Ercc8, Errfi1, Fam3d, Fgf22, Fhip2b, Fhit, Flcn, Folr1, Foxm1, Foxn1, Fpr2, Fxyd5, Fzr1, Gadd45a, Gast, Gata6os, Gpa33, Gt(ROSA)26Sor, H2-Ob, Habp4, Hcst,
Hint1, Hipk1, Hmgn1, Hpcal1, Hras, Ier3, Ifnar1, Ifnar2, Ighg2c, Il10, Il12a, Il12b, Il1r1, Il22, Il22ra2, Il23a, Il6, Il6ra, Ip6k2, Irf1, Itgb1, Itgb3bp, Kdm4c, Klf10, Klf14,
Klk6, Krt10, Lonp1, Lox, Loxl2, Lpar6, Lrig2, Ltf, Lypd3, Lyst, Mad2l1, Map3k6, Map3k8, Mapk8, Mapkapk2, Mgat3, Mif, Mir139, Mir203, Mir21a, Mir301, Mir34a, Mki67, Mmp11, Mmp19,
Mpg, Msh2, Mtdh, Mtf1, Muc4, Mxi1, Myd88, Nbn, Ncapd2, Ncoa3, Neu3, Nfe2, Nfe2l2, Nit1, Nlrp12, Nlrp6, Otub2, Paqr3, Per2, Pgc, Pgr, Pik3ca, Pla2g4a, Plce1, Plcl1,
Pms2, Polg, Polh, Ppard, Pparg, Ppargc1a, Ppp2r1a, Prdx1, Prf1, Prkch, Ptch1, Pten, Ptger1, Ptger2, Ptger4, Ptgs2, Ptp4a3, Ptprj, Ptprk, Ptprt, Pvr, Rae1, Rag1, Ralgapa2, Ralgds,
Ranbp2, Rassf1, Retnlb, Rhob, Ripk2, Rnf128, Rnf20, Rprm, Samd9l, Sbspon, Serpinb9b, Sf1, Ski, Skil, Slc25a47, Slc7a11, Spag11a, Spp1, Stag1, Stk11, Stk38, Strap, Terc, Tert, Tgfbi,
Tgfbr2, Thbs2, Tiam1, Tlr4, Tnf, Tnfaip8l3, Tnfsf10, Tnik, Trem1, Trex2, Trim27, Trp53, Trp53bp2, Trp53inp1, Trp73, Trpv1, Tsc1, Ttll3, Uaca, Uimc1, Usp24, Usp4, Vhl, Vsig10l, Wdhd1,
Wif1, Wwox, Xpa, Xpc, Yap1, Zfp280c, Zfp746

Exact source: MP:0013151
